# Multiple Fibroadenomas of the Breast

Organism: Rattus norvegicus
Source: Rat Genome Database disease ontology annotations
Evidence codes: ISO sequence orthology

Genes annotated directly (1):
- Prlr (prolactin receptor): ISO from ClinVar; ISO from OMIM

Identifier: DOID:9006829
Synonyms: MFAB
Parent terms: is a breast fibroadenoma
